# PMC3146625__F1

Organism: Homo sapiens
Source: Harmonizome dataset PFOCR Pathway Figure Associations 2023
Set type: pathway

Schematic overview of the steroidogenic pathway (Pathway Figure Optical Character Recognition, )

Genes (15):
AKR1C1, AKR1C2, AKR1C3, AMACR, CYP11A1, CYP17A1, FASN, HSD17B2, HSD17B3, HSD17B4, HSD3B2, SRD5A1, STAR, UGT2B15, UGT2B17

Study: PMC3146625
Link: https://pfocr.wikipathways.org/figures/PMC3146625__F1.html
